Transcription factor: ZNF674 (zinc finger protein 674)
Species: Homo sapiens
Database: ChEA3 tissue library, lymphatic
Content: genes co-expressed with the factor in samples of this tissue

Co-expressed genes (300):
PPP5D1P, PAAF1, CFAP97D1, ZKSCAN3, RP11-307A17.2, ZNF774, KCNA7, NANOG, KIF6, RP11-586D19.1, HAP1, PDE6A, MRPS17P1, EFCAB5, AC016712.1, SAG, HNRNPA1P54, TMEM78, MEIOC, ZNF793, ZNF790, FOXL2NB, NOS1, CACNG8, RP11-382D8.5,
YWHAQP5, SLC28A2, L2HGDH, FAM221A, SLCO1A2, MTFMT, DISP2, LRRD1, CYP4F8, RP11-503N18.5, SPATA17, RP11-365F18.3, CSPG4P12, CFAP107, RP11-809N15.3, ZNF141, ZNF546, MYLK3, SLIRP-OT1, PCDHA9, SMIM31, DDX50P1, PCDHA10, ZNF585A, C2orf81,
PCDHB1, TRIM72, ZNF660, AC010886.2, ZNF430, SLC35E3, PPIAL4G, BNIP3P28, RP5-1000K24.2, ZNF490, CCDC122, KB-1980E6.2, UQCRHL, TERB1, ZNF527, SPINK9, EFCAB11, OR7E94P, CNOT4, PMCHL1, ZNF714, RIPPLY3, SLC6A20, CTC-539A10.7, RP11-339B9.1,
MPV17L, AC074019.2, LRRC57, RPS6P20, RP11-209M4.1, RP11-346I3.2, TMPRSS11BNL, RP11-566K19.12, CYP20A1, POU5F2, MS4A10, AGBL4, PFN1P2, LDHBP1, KRABD5, TRMT10B, RHBG, OPRD1, GPR82, RP11-111M22.2, FBXL2, PSMD10P2, RPS20P22, PLA2G2C, HNRNPA1P40,
NBR2, ZNF493, SLC19A4P, RP13-93L13.2, PXMP4, POU5F1B, RBM22P2, ZNF566, GPALPP1, PRR19, LMNTD1, YAF2, FRRS1L, RP11-454F8.2, HYPK, MGC2752, CA6, BEND2, ZNF66, GSTT4, CCDC144CP, AL353898.1, MOGAT3, FRG1HP, ZNF268,
XKR6, PRR23C, RP11-310N16.1, MTND2P12, WDR17, RP11-77H9.1, GMEB1, SLC24A2, CEP135, MRLN, GSDMA, RP1-34L19.1, GALR1, CDC40, TCEANC2, IZUMO2, CEACAM22P, CTD-2542C24.2, KLC3, HMGB1P39, CDHR4, ZNF738, RP5-1198O20.5, MOBP, GABRG3,
TSPAN10, OLA1P3, ZNF506, RP11-849H4.2, FBXO48, MOG, BSND, PCDHA4, C17orf75, ZNF568, AC073065.3, RP11-364B6.2, RP11-10O17.1, ARL17B, RP11-362F19.2, RP11-270M14.1, C2orf68, CRPPA, ZNF100, RNFT2, ZNF396, P2RX5-TAX1BP3, RAD51B, AC005176.2, RPL13AP6,
RAD54L2, HSPE1P10, RHD, AL354828.1, FBXO36, TMEM130, CDH8, VTI1A, AC012454.4, HYKK, LINC02210, CATSPERG, RNF222, SPACA9, ORC6, RP11-229P13.2, ZNF492, ZNF626, CRYBB2P1, SLC14A2, KCNV1, ZNF157, RP11-473P24.2, WDR93, PCDHGA8,
SANBR, CCDC90B, BORCS8, CYB5R5, ACBD7, CRX, WNT9B, IGHVII-30-43, TMEM68, RP11-2J18.1, DIRAS2, RPS2P45, TSSC2, ATP1B4, UBOX5, KIAA2012, INGX, XKR9, ZNF726, CENPC, SRFBP1, PHKG1, HINFP, KCNJ6, SMAD2,
SLC60A2, ZNF321P, RP5-859M6.1, SLC3A1, PCDHGA6, MTND4P30, KAT7, SHISAL2A, AC005281.1, CMB9-22P13.1, TMEM192, ARHGAP42P4, RP11-294O2.1, CCDC91, RP11-449H3.3, AC110926.4, LINC02898, C9orf85, MED15P9, CIBAR1P2, NPAP1, RP11-804M7.1, NDE1P2, MED28, TYW5,
RP11-486A14.1, PRR27, NPFFR1, BNIP3P37, CD300LD, ZNG1B, B3GNT6, ZNF567, SPATA31C1, NWD1, SLC5A5, HTN3, NPAP1P3, RP11-44D5.1, DLEU1, RSKR, ZNF701, CNNM2, RBM28, ZNF570, CTC-543D15.1, RP11-208P4.1, TMEM116, CTD-2179L22.1, RP11-231P20.2,
KRTAP9-6, C4orf36, AC008686.1, AIPL1, GUSBP5, EPC1, SLC25A21, CCDC144BP, C2CD3, ZBTB3, LYRM7, IAPP, IARS2P1, SHPRH, ZC3H8, MKRN9P, RAET1E, ZNF556, GCC2, NKAP, AK9, SEC14L6, GDPGP1, RSBN1, SEC14L5
